Organism: Mus musculus
Source: MSigDB 2026.2.Mm, Mammalian Phenotype Ontology

Members (5):
Esr1, Ifngr1, Itln1, Suco, Twsg1

Gene set: MP_DECREASED_CIRCULATING_OSTEOCALCIN_LEVEL
less than the normal blood concentration of this noncollagenous protein hormone found in bone and dentin, which is secreted by osteoblasts
Exact source: MP:0030985
